# decubitus ulcer

Organism: Mus musculus
Source: Alliance of Genome Resources disease annotations
Evidence codes: IEA electronic annotation

A chronic ulcer of skin where the ulcer is an ulceration of tissue deprived of adequate blood supply by prolonged pressure.

Associated genes (5):
- Fgf2 (fibroblast growth factor 2): marker via orthology, IEA based on Fgf2 (Rno)
- Hif1a (hypoxia inducible factor 1, alpha subunit): marker via orthology, IEA based on Hif1a (Rno)
- Il10 (interleukin 10): marker via orthology, IEA based on Il10 (Rno)
- Vegfa (vascular endothelial growth factor A): marker via orthology, IEA based on VEGFA (Hsa), Vegfa (Rno)
- Kdr (kinase insert domain protein receptor): marker via orthology, IEA based on KDR (Hsa)

Identifier: DOID:8717
Synonyms: Bedsore; bed sore; Bedsores; bed sores; decubitus (pressure) ulcer; decubitus ulcer any site
Parent terms: is a chronic ulcer of skin
